Organism: Drosophila melanogaster
Source: Gene Ontology annotations
Aspect: molecular function
Evidence codes: IDA direct assay

Genes annotated directly (2):
- sas (stranded at second): enables, IDA (has input Ptp10D) PMID:37326306
- Ptp10D (Protein tyrosine phosphatase 10D): enables, IDA (has input sas) PMID:37326306

Further genes annotated to more specific terms (22):
- Exo84 (Exocyst 84)
- CG34310 (uncharacterized protein)
- Exo70 (Exocyst 70)
- Rtnl1 (Reticulon-like1)
- Sec15 (Secretory 15)
- Sec5 (Secretory 5)
- Gmap (Golgi microtubule-associated protein)
- Golgin84 (Golgin-84)
- BNIP3 (BNIP3)
- atl (atlastin)
- CG46280 (uncharacterized protein)
- spoon (spoonbill)
- Trp1 (Translocation protein 1)
- Tmf (TATA element modulatory factor)
- Sec10 (Secretory 10)
- brp (bruchpilot)
- Vap33 (VAMP-associated protein 33kDa)
- CG8814 (uncharacterized protein)
- Sec6 (Secretory 6)
- Snap25 (Synaptosomal-associated protein 25kDa)
- Pdzd8 (PDZ domain containing 8)
- Sec8 (Secretory 8)

GO term: membrane-membrane adaptor activity
The binding activity of a molecule that brings together two membranes, either via membrane lipid binding or by interacting with a membrane protein, to establish or maintain the localization of the protein, protein complex, vesicle or organelle.
Identifier: GO:0140177
Parent terms: is a molecular adaptor activity
Child terms with annotated genes: mitochondrion-plasma membrane adaptor activity (1); autophagosome-membrane adaptor activity (4); mitochondrion-mitochondrion outer membrane tether activity (2); vesicle docking activity (1); endoplasmic reticulum-organelle membrane tether activity (6); vesicle membrane tethering activity (11)
